Pathway: Dopamine Activation of Neurological Reward System
Species: Mus musculus
Database: PathWhiz, Enrichment Map gene sets
Identifier: PW000440
Note: members projected from human orthologs

Genes (3):
Adcy2, Drd1, Prkacb
